Set: Inh L3 PVALB SAMD13 - Brain
Species: Homo sapiens
Database: Enrichr library HuBMAP ASCTplusB augmented 2022
Set type: marker genes of a cell type
Resource: https://hubmapconsortium.github.io/ccf-asct-reporter/

Genes (102):
- ADAMTS9 (ADAM metallopeptidase with thrombospondin type 1 motif 9)
- ADGRL2 (adhesion G protein-coupled receptor L2)
- ALDH1A2 (aldehyde dehydrogenase 1 family member A2)
- ALPK3 (alpha kinase 3)
- AMOTL1 (angiomotin like 1)
- ANKRD6 (ankyrin repeat domain 6)
- ARHGEF12 (Rho guanine nucleotide exchange factor 12)
- ASAP3 (ArfGAP with SH3 domain, ankyrin repeat and PH domain 3)
- AXIN2 (axin 2)
- BMPR2 (bone morphogenetic protein receptor type 2)
- CACHD1 (cache domain containing 1)
- CCDC8 (coiled-coil domain containing 8 subunit of 3M complex)
- CDH11 (cadherin 11)
- CGNL1 (cingulin like 1)
- COL25A1 (collagen type XXV alpha 1 chain)
- CPXM2 (carboxypeptidase X, M14 family member 2)
- CYYR1 (cysteine and tyrosine rich 1)
- DAPK1 (death associated protein kinase 1)
- DCN (decorin)
- DIXDC1 (DIX domain containing 1)
- DKK2 (dickkopf Wnt signaling pathway inhibitor 2)
- DNAAF9 (dynein axonemal assembly factor 9)
- DOP1A (DOP1 leucine zipper like protein A)
- EDNRA (endothelin receptor type A)
- EFEMP1 (EGF-like fibulin extracellular matrix protein 1)
- EIF4E3 (eukaryotic translation initiation factor 4E family member 3)
- ELFN1 (extracellular leucine rich repeat and fibronectin type III domain containing 1)
- EPB41L5 (erythrocyte membrane protein band 4.1 like 5)
- EXD2 (exonuclease 3'-5' domain containing 2)
- FARP1 (FERM, ARH/RhoGEF and pleckstrin domain protein 1)
- FBLN5 (fibulin 5)
- FGD5 (FYVE, RhoGEF and PH domain containing 5)
- FGD6 (FYVE, RhoGEF and PH domain containing 6)
- FILIP1 (filamin A interacting protein 1)
- FOCAD (focadhesin)
- FRAS1 (Fraser extracellular matrix complex subunit 1)
- FRZB (frizzled related protein)
- FZD4 (frizzled class receptor 4)
- GASK1B (golgi associated kinase 1B)
- GLT8D2 (glycosyltransferase 8 domain containing 2)
- HEPH (hephaestin)
- HIVEP1 (HIVEP zinc finger 1)
- IGFBP5 (insulin like growth factor binding protein 5)
- ITSN1 (intersectin 1)
- JCAD (junctional cadherin 5 associated)
- KCNT2 (potassium sodium-activated channel subfamily T member 2)
- KCTD15 (potassium channel tetramerization domain containing 15)
- KDR (kinase insert domain receptor)
- KIT (KIT proto-oncogene, receptor tyrosine kinase)
- KITLG (KIT ligand)
- LCA5 (lebercilin LCA5)
- LHFPL6 (LHFPL tetraspan subfamily member 6)
- LOC101928964
- MID2 (midline 2)
- MN1 (MN1 proto-oncogene, transcriptional regulator)
- MPDZ (multiple PDZ domain crumbs cell polarity complex component)
- MXRA5 (matrix remodeling associated 5)
- MYH10 (myosin heavy chain 10)
- NHSL2 (NHS like 2)
- PBX1 (PBX homeobox 1)
- PCDH1 (protocadherin 1)
- PCDHB15 (protocadherin beta 15)
- PCDHGB4 (protocadherin gamma subfamily B, 4)
- PDE3A (phosphodiesterase 3A)
- PDE5A (phosphodiesterase 5A)
- PDGFD (platelet derived growth factor D)
- PKP2 (plakophilin 2)
- PLEKHG1 (pleckstrin homology and RhoGEF domain containing G1)
- PRICKLE1 (prickle planar cell polarity protein 1)
- PRKD1 (protein kinase D1)
- PRKG1 (protein kinase cGMP-dependent 1)
- PTPRG (protein tyrosine phosphatase receptor type G)
- PTPRK (protein tyrosine phosphatase receptor type K)
- SEMA3D (semaphorin 3D)
- SESTD1 (SEC14 and spectrin domain containing 1)
- SFRP2 (secreted frizzled related protein 2)
- SH3BGRL2 (SH3 domain binding glutamate rich protein like 2)
- SLC2A12 (solute carrier family 2 member 12)
- SLC37A1 (solute carrier family 37 member 1)
- SLC7A2 (solute carrier family 7 member 2)
- SLIT2 (slit guidance ligand 2)
- SLIT3 (slit guidance ligand 3)
- SORBS2 (sorbin and SH3 domain containing 2)
- SPON1 (spondin 1)
- SPTAN1 (spectrin alpha, non-erythrocytic 1)
- SULF1 (sulfatase 1)
- SULF2 (sulfatase 2)
- SULT1C4 (sulfotransferase family 1C member 4)
- TCIM (transcriptional and immune response regulator)
- TECTA (tectorin alpha)
- TEK (TEK receptor tyrosine kinase)
- THSD7B (thrombospondin type 1 domain containing 7B)
- TIMP3 (TIMP metallopeptidase inhibitor 3)
- TMEM47 (transmembrane protein 47)
- TOX (thymocyte selection associated high mobility group box)
- TRPC4 (transient receptor potential cation channel subfamily C member 4)
- TSPAN2 (tetraspanin 2)
- TUSC3 (tumor suppressor candidate 3)
- ULK2 (unc-51 like autophagy activating kinase 2)
- UNC13B (unc-13 homolog B)
- WNT4 (Wnt family member 4)
- ZNF610 (zinc finger protein 610)
